glycogen (starch) synthase activity (GO:0004373)
Homo sapiens, miEAA, GO Annotations indirect mature

microRNAs (31):
- hsa-let-7b-5p
- hsa-miR-122-5p
- hsa-miR-20a-3p
- hsa-miR-2276-5p
- hsa-miR-26b-5p
- hsa-miR-27a-3p
- hsa-miR-27b-3p
- hsa-miR-3183
- hsa-miR-3191-5p
- hsa-miR-324-5p
- hsa-miR-326
- hsa-miR-330-5p
- hsa-miR-4423-3p
- hsa-miR-4436b-5p
- hsa-miR-4659a-3p
- hsa-miR-4659b-3p
- hsa-miR-4723-3p
- hsa-miR-516b-5p
- hsa-miR-518c-5p
- hsa-miR-5196-3p
- hsa-miR-6081
- hsa-miR-6509-3p
- hsa-miR-6764-3p
- hsa-miR-6769b-3p
- hsa-miR-6794-3p
- hsa-miR-6817-3p
- hsa-miR-6824-3p
- hsa-miR-6873-3p
- hsa-miR-6875-3p
- hsa-miR-7110-3p
- hsa-miR-7111-3p
